Organism: Homo sapiens
Source: Alliance of Genome Resources disease annotations
Evidence codes: IEA electronic annotation; IEP expression pattern

Associated genes (43):
- ADIPOQ (adiponectin, C1Q and collagen domain containing): marker, IEP PMID:23181352
- JUND (JunD proto-oncogene, AP-1 transcription factor subunit): marker, IEP PMID:26581505
- SLC7A11 (solute carrier family 7 member 11): marker, IEP PMID:24762957
- FANCM (FA complementation group M): marker, IEP PMID:17409780
- GJA1 (gap junction protein alpha 1): marker via orthology, IEA based on Gja1 (Rno)
- CDKN1A (cyclin dependent kinase inhibitor 1A): marker, IEP PMID:12162767
- MTUS1 (microtubule associated scaffold protein 1): marker, IEP PMID:22153618
- SLC1A5 (solute carrier family 1 member 5): marker, IEP PMID:24762957
- FANCB (FA complementation group B): marker, IEP PMID:17409780
- ERBB3 (erb-b2 receptor tyrosine kinase 3): marker, IEP PMID:19691460
- FANCC (FA complementation group C): marker, IEP PMID:17409780
- SLC7A5 (solute carrier family 7 member 5): marker, IEP PMID:24762957
- JAK3 (Janus kinase 3): marker via orthology, IEA based on Jak3 (Rno)
- BCL2 (BCL2 apoptosis regulator): marker, IEP PMID:26581505
- HGF (hepatocyte growth factor): marker, IEP PMID:20848408
- MMP9 (matrix metallopeptidase 9): marker, IEP PMID:26581505
- FANCI (FA complementation group I): marker, IEP PMID:17409780
- FUBP1 (far upstream element binding protein 1): marker, IEP PMID:32339054
- IFNG (interferon gamma): marker via orthology, IEA based on Ifng (Rno)
- ERBB4 (erb-b2 receptor tyrosine kinase 4): marker, IEP PMID:19691460
- TP53 (tumor protein p53): marker via orthology, IEA based on Tp53 (Rno)
- FOSL2 (FOS like 2, AP-1 transcription factor subunit): marker, IEP PMID:26581505
- IL33R (interleukin 33 receptor): marker, IEP PMID:25193287
- SOX2 (SRY-box transcription factor 2): marker, IEP PMID:21689966
- FANCG (FA complementation group G): marker, IEP PMID:17409780
- FOSB (FosB proto-oncogene, AP-1 transcription factor subunit): marker, IEP PMID:26581505
- FOS (Fos proto-oncogene, AP-1 transcription factor subunit): marker, IEP PMID:26581505
- FOSL1 (FOS like 1, AP-1 transcription factor subunit): marker, IEP PMID:26581505
- CAV2 (caveolin 2): marker, IEP PMID:20558341
- IL33 (interleukin 33): marker, IEP PMID:25193287
- IL10 (interleukin 10): marker via orthology, IEA based on Il10 (Rno)
- IL2 (interleukin 2): marker via orthology, IEA based on Il2 (Rno)
- FANCF (FA complementation group F): marker, IEP PMID:17409780
- FANCL (FA complementation group L): marker, IEP PMID:17409780
- MET (MET proto-oncogene, receptor tyrosine kinase): marker, IEP PMID:20848408
- MAP2K4 (mitogen-activated protein kinase kinase 4): marker, IEP PMID:28319306
- ADA (adenosine deaminase): marker, IEP PMID:20379753
- JUNB (JunB proto-oncogene, AP-1 transcription factor subunit): marker, IEP PMID:26581505
- JUN (Jun proto-oncogene, AP-1 transcription factor subunit): marker, IEP PMID:26581505
- BIRC2 (baculoviral IAP repeat containing 2): marker, IEP PMID:18621506
- CCND1 (cyclin D1): marker, IEP PMID:26581505
- SLC3A2 (solute carrier family 3 member 2): marker, IEP PMID:24762957
- BRINP3 (BMP/retinoic acid inducible neural specific 3): marker, IEP PMID:19787213

Disease: tongue squamous cell carcinoma
A head and neck squamous cell carcinoma that is located in the tongue.
Identifier: DOID:0050865
Synonyms: SCCT
Parent terms: is a head and neck squamous cell carcinoma; is a tongue cancer
